Gene set: C21-steroid hormone metabolic process
Species: Homo sapiens
Database: Harmonizome dataset GO Biological Process Annotations 2025
Description: The chemical reactions and pathways involving C21-steroid hormones, steroid compounds containing 21 carbons which function as hormones. (Gene Ontology, GO_0008207)
Link: http://amigo.geneontology.org/amigo/term/GO:0008207
Set type: biological process
Association: gene-biological process associations from curated gene annotations
Measurement: association by literature curation

Genes (17):
- AKR1B1 (aldo-keto reductase family 1 member B)
- AKR1C1 (aldo-keto reductase family 1 member C1)
- AKR1C2 (aldo-keto reductase family 1 member C2)
- AKR1C3 (aldo-keto reductase family 1 member C3)
- AKR1C4 (aldo-keto reductase family 1 member C4)
- AKR1D1 (aldo-keto reductase family 1 member D1)
- CYP11A1 (cytochrome P450 family 11 subfamily A member 1)
- CYP11B1 (cytochrome P450 family 11 subfamily B member 1)
- CYP11B2 (cytochrome P450 family 11 subfamily B member 2)
- CYP17A1 (cytochrome P450 family 17 subfamily A member 1)
- CYP46A1 (cytochrome P450 family 46 subfamily A member 1)
- DHRS2 (dehydrogenase/reductase 2)
- DHRS9 (dehydrogenase/reductase 9)
- HSD17B10 (hydroxysteroid 17-beta dehydrogenase 10)
- HSD3B1 (hydroxy-delta-5-steroid dehydrogenase, 3 beta- and steroid delta-isomerase 1)
- HSD3B2 (hydroxy-delta-5-steroid dehydrogenase, 3 beta- and steroid delta-isomerase 2)
- TSPO (translocator protein)
